Gene set: GOCC_SYNAPTONEMAL_STRUCTURE
Species: Mus musculus
Database: MSigDB 2026.2.Mm, GO cellular component
Description: synaptonemal structure
Exact source: GO:0099086

Members (76):
- Hspa2 (heat shock protein family A (Hsp70) member 2)
- Slx (Sycp3 like X-linked)
- Gm21858 (predicted gene, 21858)
- Kash5 (KASH domain containing 5)
- Xlr3b (X-linked lymphocyte-regulated 3B)
- Fkbp6 (FK506 binding protein 6)
- Hormad1 (HORMA domain containing 1)
- Rec8 (REC8 meiotic recombination protein)
- Syce3 (synaptonemal complex central element protein 3)
- Sycp2l (synaptonemal complex protein 2-like)
- Sycp3 (synaptonemal complex protein 3)
- Gm20824 (predicted gene, 20824)
- Lig3 (ligase III, DNA, ATP-dependent)
- Rad21l (RAD21-like (S. pombe))
- Xlr5a (X-linked lymphocyte-regulated 5A)
- Sycp2 (synaptonemal complex protein 2)
- Xlr4a (X-linked lymphocyte-regulated 4A)
- Gm21117 (predicted gene, 21117)
- Wapl (WAPL cohesin release factor)
- Polb (polymerase (DNA directed), beta)
- 4930447C04Rik (RIKEN cDNA 4930447C04 gene)
- Brca2 (breast cancer 2, early onset)
- P3h4 (prolyl 3-hydroxylase family member 4 (non-enzymatic))
- Xlr5b (X-linked lymphocyte-regulated 5B)
- Smc1b (structural maintenance of chromosomes 1B)
- Xlr3a (X-linked lymphocyte-regulated 3A)
- Stag3 (STAG3 cohesin complex component)
- Gm29554 (predicted gene 29554)
- Tex11 (testis expressed gene 11)
- Rnf212b (ring finger protein 212B)
- Dmc1 (DNA meiotic recombinase 1)
- Gm14525 (predicted gene 14525)
- Syce1 (synaptonemal complex central element protein 1)
- Gm21294 (predicted gene, 21294)
- Gm21996 (predicted gene 21996)
- Tex12 (testis expressed 12)
- Smc1a (structural maintenance of chromosomes 1A)
- Mlh3 (mutL homolog 3)
- Ccnb1ip1 (cyclin B1 interacting protein 1)
- Rpa1 (replication protein A1)
- Gm1993 (predicted gene 1993)
- Xlr3c (X-linked lymphocyte-regulated 3C)
- Gm2012 (predicted gene 2012)
- Hormad2 (HORMA domain containing 2)
- Gm5934 (predicted gene 5934)
- Rad51 (RAD51 recombinase)
- Xlr4b (X-linked lymphocyte-regulated 4B)
- Mei4 (meiotic double-stranded break formation protein 4)
- Gm20911 (predicted gene, 20911)
- Gm29276 (predicted gene 29276)
- Msh4 (mutS homolog 4)
- Gm28961 (predicted gene 28961)
- Gm20890 (predicted gene, 20890)
- Gm4297 (predicted gene 4297)
- Sycp1 (synaptonemal complex protein 1)
- Xlr (X-linked lymphocyte-regulated)
- Blm (Bloom syndrome, RecQ like helicase)
- Gm28102 (predicted gene 28102)
- Mlh1 (mutL homolog 1)
- Xlr5c (X-linked lymphocyte-regulated 5C)
- Incenp (inner centromere protein)
- Gm28919 (predicted gene 28919)
- Syce1l (synaptonemal complex central element protein 1 like)
- Gm21095 (predicted gene, 21095)
- Gm29866 (predicted gene, 29866)
- Plk1 (polo like kinase 1)
- Gm28510 (predicted gene 28510)
- Gm2030 (predicted gene 2030)
- Msh5 (mutS homolog 5)
- Gm20820 (predicted gene, 20820)
- Brca1 (breast cancer 1, early onset)
- Smc3 (structural maintenance of chromosomes 3)
- Rnf212 (ring finger protein 212)
- Syce2 (synaptonemal complex central element protein 2)
- Gm6121 (predicted gene 6121)
- Syn1 (synapsin I)
